tendon development
Gallus gallus, Gene Ontology annotations

The process whose specific outcome is the progression of a tendon over time, from its formation to the mature structure. A tendon is a fibrous, strong, connective tissue that connects muscle to bone or integument and is capable of withstanding tension. Tendons and muscles work together to exert a pulling force.

Identifier: GO:0035989
Parent terms: is a connective tissue development
Child terms with annotated genes: tendon formation (1)
Aspect: biological process
Evidence codes: IEP expression pattern

Genes annotated directly (2):
- SCX (scleraxis bHLH transcription factor): involved in, IEP PMID:11585810
- PTN (pleiotrophin): involved in, IEP PMID:19526365

Further genes annotated to more specific terms (1):
BMP4
